# T cell_Breast_Human

Organism: Homo sapiens
Source: Harmonizome dataset CellMarker Gene-Cell Type Associations
Set type: cell type
Association: gene-cell type associations by data aggregation
Measurement: association by data aggregation

T cell cell from Breast tissue from Human (CL_0000084) (CellMarker)

Genes (17):
- PTPRC (protein tyrosine phosphatase receptor type C)
- CD28 (CD28 molecule)
- CFD (complement factor D)
- GZMK (granzyme K)
- CD7 (CD7 molecule)
- LAPTM5 (lysosomal protein transmembrane 5)
- FOXP3 (forkhead box P3)
- CCL5 (C-C motif chemokine ligand 5)
- CD3E (CD3 epsilon subunit of T-cell receptor complex)
- CD5 (CD5 molecule)
- CD4 (CD4 molecule)
- CD3G (CD3 gamma subunit of T-cell receptor complex)
- VIM (vimentin)
- CD2 (CD2 molecule)
- IFIT1 (interferon induced protein with tetratricopeptide repeats 1)
- CD8A (CD8 subunit alpha)
- CD3D (CD3 delta subunit of T-cell receptor complex)
